Organism: Homo sapiens
Source: Enrichr library lncHUB lncRNA Co-Expression
Set type: genes whose expression correlates most with the named gene across public RNA-seq samples
Resource: https://amp.pharm.mssm.edu/lnchub/

Genes (100):
ABCC4 ABHD2 ACLY ADAMTSL4 ALDH1A3 ARHGEF37 ATP2C1 B2M BANK1 BHLHA15 BTN3A1 C19orf48P C1orf74 CAMKK2 CCDC169 CHRNA2 CPNE4 CREB3L4 CXorf49 CXorf49B DHRS7 ECPAS EPPIN EPPIN-WFDC6 ERGIC1
FAAH FAM111A FAM111B FBXL8 FOLH1 GABRG3 GBP4 GPR132 H2AJ H3C6 HEBP2 HLA-DOA HLA-DPA1 HLA-DRA HLA-DRB5 HLA-F HOXB13 IGFL2 KLK3 KLK4 KLK5 KLK7 LRRC26 LRRC9 MAL2
MAST2 MESP2 NAAA NKX3-1 NMU NWD1 OR10Q1 OR2T12 OR4D2 OR51E2 OR52I2 OR9I1 OR9Q1 PAOX PDE11A PGBD5 PNPLA7 PPP3CA PRAC1 PRR16 RCAN3 RCSD1 RPS6KC1 RSPO2 SCAND3
SLC16A8 SLC2A12 SLC30A4 SLC71A3P SMS SORD SOWAHB SPATA19 SPDEF STEAP1 STEAP2 SYTL1 TBL1Y TBPL1 TECPR1 TMEM210 TMEM270 TMPRSS2 TRIM68 TRPM4 TRPV6 TUT7 VGLL3 WFDC6 YIPF1

Gene list: LINC00373
